# CACNG1

Organism: Homo sapiens
Source: miEAA, miRTarBase mature

microRNAs (14):
hsa-miR-590-3p hsa-miR-2113 hsa-miR-633 hsa-miR-5010-3p hsa-miR-129-5p hsa-miR-3976 hsa-miR-335-5p hsa-miR-6855-5p hsa-miR-4282 hsa-miR-6890-5p hsa-miR-3170 hsa-miR-4735-5p hsa-miR-4775 hsa-miR-193b-5p
